Organism: Mus musculus
Source: MSigDB 2026.2.Mm, GO biological process

Members (5):
- Alox15 (arachidonate 15-lipoxygenase)
- Alox8 (arachidonate 8-lipoxygenase)
- Alox12 (arachidonate 12-lipoxygenase)
- Alox5 (arachidonate 5-lipoxygenase)
- Hpgd (hydroxyprostaglandin dehydrogenase 15 (NAD))

Gene set: GOBP_LIPOXIN_BIOSYNTHETIC_PROCESS
lipoxin biosynthetic process
Exact source: GO:2001301
